GO term: perinucleolar chromocenter
Species: Mus musculus
Database: Gene Ontology annotations
Description: A chromocenter adjacent to the nucleolus.
Identifier: GO:0010370
Parent terms: is a chromocenter
Aspect: cellular component
Evidence codes: IDA direct assay; ISO sequence orthology

Genes annotated directly (2):
- Piwil2 (piwi-like RNA-mediated gene silencing 2): located in, IDA PMID:21539824
- Tinf2 (Terf1 (TRF1)-interacting nuclear factor 2): located in, ISO
